SIN3B (SIN3 transcription regulator family member B)
Homo sapiens, RegNetwork

Targets (10):
HDAC1, HDAC9, IKZF1, IKZF4, MAD1L1, MXD1, MXI1, REST, SETDB1, ZBTB16
